Gene set: cryptorchidism
Species: Homo sapiens
Database: Harmonizome dataset DISEASES Text-mining Gene-Disease Association Evidence Scores
Description: Cryptorchidism (derived from the Greek κρυπτός, kryptos, meaning hidden and ὄρχις, orchis, meaning testicle) is the absence of one or both testes from the scrotum. It is the most common birth defect regarding male genitalia. In unique cases, cryptorchidism can develop later in life, often as late as young adulthood. About 3% of full-term and 30% of premature infant boys are born with at least one undescended testis. However, about 80% of cryptorchid testes descend by the first year of life (the majority within three months), making the true incidence of cryptorchidism around 1% overall. Cryptorchidism is distinct from monorchism the condition of having only one testicle. (Experimental Factor Ontology, EFO_0004562)
Set type: disease
Association: gene-disease associations from automated text-mining of biomedical literature
Measurement: association by text-mining

Genes (294):
INSL3, RXFP2, GNRH1, AMH, AR, DNAJB13, NPBWR2, HOXA10, ANOS1, SPATA4, ZNF215, SRY, INSL6, PROKR2, GNRHR, ZNF214, NR5A1, SHOC2, SHBG, INSL5, CIRBP, SPATA3, TCP11L1, CCDC73, DEPDC7,
PROK2, QSER1, PTPN11, MBTPS2, CHD7, STS, RTCB, WT1, MID1IP1, SOS1, CSTF3, COX16, DMRT1, RXFP4, INS, GGN, RXFP3, RLN1, FGFR1, TADA2A, ESR1, SPATA17, PTER, CYP17A1, HDGFL3,
SPATA12, SRD5A2, EXD2, AP3B2, MAMLD1, TAC3, AMHR2, MEGF8, ARNT2, RLN3, CENPL, ADAM21, SUSD6, HSD3B1, STAR, SLC39A9, DAZ1, METAP1, MYH1, SRPK3, PLEKHG3, UBC, CALCA, DAZ2, DNAJB4,
RPS27A, ODAD2, TACR3, NFYC, DCAF5, MKX, SLC8A3, KISS1R, RXFP1, UBB, SRSF10, FSHR, XAGE2, AFP, NAA15, MAPDA, INSL4, SPRY4, ARID5B, GALNT16, ZNF569, ZNF629, ZNF501, ZNF763, SYNJ2BP,
NANOS2, TBX3, NPBWR1, DNTT, PARP4, ESR2, ZNF44, XG, SSR4, BICC1, BCL6B, EIF3M, ATF7IP, TESC, PRRG4, NR0B1, PLXNB3, DMRT2, IHH, HOXA11, FLRT3, PRDM9, SHROOM3, PEX26, DAZL,
SNRPE, ADAMTS16, STRBP, EGR4, LDOC1, HOMER2, IFT122, ADAMTS20, ZFY, ZNF436, FBXW8, NALCN, METAP2, SPAG5, PAX6, GSC2, MCM8, SALL1, DNAJB1, PRKG2, MAP2K1, SOX3, FGF8, CDY1, DGCR2,
POMC, HIPK3, CYP19A1, PSG5, HS6ST1, HRAS, NAA10, SMOC1, ZFP57, DNM3, CRYM, CHRNG, LAX1, ALDH18A1, UTF1, SOX9, FGF19, BCAP31, STRA8, PTGDS, CYP11A1, ERH, PROP1, UCHL3, TMEM70,
IGF1, AKAP5, EBP, LGR4, KANK1, RXRG, RBM3, BBS9, BAX, CDY1B, ERCC8, RBM10, ARSI, SRSF5, ZKSCAN7, HSPH1, ZIC3, RXRB, FZD10, UCKL1, ALPP, NSMF, UCK1, OCRL, RAB3GAP1,
FGF17, DAAM1, HSF2, OTX1, ACTN1, TTC8, PRL, ATRX, IDH3G, ADM2, PDZD4, ARID4A, PHLDA1, SEMA5A, ADCY4, SEM1, MAX, KRT18, BBS12, NCOR2, NCR3, RPS17, ALPG, BBS10, ALPL,
RAB23, GRB2, BBS7, PFAS, CNTN1, MYH2, UCK2, ADCY7, MSX2, SORD, KITLG, HIRA, MEMO1, HOXA9, BBS5, MIER1, MYH7, EMX2, P2RX2, IMPA1, CHRND, TSPO, SPTB, HOXA13, IGFBP3,
MNX1, HSD17B3, BMP3, ADCY1, SLC17A5, PEX1, ADCY3, PQBP1, PRM1, PARG, GFRA1, SLC25A18, HSD17B1P1, PNMA2, WNT5A, CTNND2, DKKL1, MMP11, ADCY10, CDT1, ALX4, AATF, FLNA, CSH1, ATF3,
CPEB1, ADCY9, C1QBP, GNPAT, ADCY2, UBR1, PRDX4, ADCY6, CSH2, DOK7, DIRAS3, G6PC3, CFTR, ADCY5, INSC, TCOF1, DYNC1I2, CREM, PLK4
